Set: Thanatophoric dysplasia type 2
Species: Homo sapiens
Database: Enrichr library Rare Diseases GeneRIF Gene Lists
Set type: genes associated with a disease
Resource: https://www.ncbi.nlm.nih.gov/gene/about-generif

Genes (12):
FGF3, FGFR3, HRAS, IHH, NPPC, PLCG1, PTH1R, PTHLH, PTK2B, SPRY2, STAT1, STAT5B
